# OAW42

Organism: Homo sapiens
Source: Harmonizome dataset CCLE Cell Line Gene Expression Profiles
Set type: cell line
Association: gene-cell line associations by differential expression of gene across cell lines
Measurement: gene expression by microarray

disease: cystoadenocarcinoma (Cell Line Ontology, CLO_0008229)

High expression (322):
KRT25, LOC100506526, STX18, SSH2, SLC25A15, LOC100507291, FREY1, SLC45A4, MRPL43, TMEM256, PDXK, GPX4, OSBPL11, FLYWCH2, AP2A2, SCGB1C1, DNAH5, HGD, CTNS, KLHDC9, WDR72, NOS1, GUCA1C, RIMKLB, HRG,
RIPK2, PPDPF, TMEM144, ZDHHC14, LAMC1, SCIN, FGF18, PRMT9, PACSIN1, NDFIP1, CELSR1, NOXRED1, SPO11, DUSP3, COQ7, KIR2DL3, PRRX2, GALNT11, TACO1, NAT8, SDSL, LSM2, PXT1, DEFB1, ARMC7,
GTF2E1, TCL1B, ADAM2, SHISA3, DPPA2, LY6S-AS1, CLDN16, MRPL58, PKNOX1, TIGD6, ZBTB10, FLJ45513, NHSL1, SNX2, CFAP47, LINC00320, NME5, CASKIN2, CELA3A, LINC00488, CYP2C18, SRGAP1, TSACC, SKP1, DCAF12L1,
GRIN2D, RXFP1, EDDM3A, PYM1, OSTCP1, HYAL6P, MRPS7, FSCB, MRPL55, PSMB5, LOC100506125, MCRS1, SHISA8, SGK2, ENTPD5, SLC35F6, HEXIM2, TBX15, COA3, C1orf53, NDUFS7, CPNE8, EPB41L5, CFAP206, SERPINB11,
TNNI3, MDC1, NAGA, PF4V1, CDS2, MSX1, PTRH1, RPS11, PRODH2, NENF, CAPZA2, PSMB3, AQP1, LOC100130856, RDH10, C6orf47, YTHDF1, SMOC2, SMCO4, RAB9BP1, POP1, CCDC167, MFHAS1, PSMA7, RD3,
PSMB4, ANKRD16, MTFMT, SLC25A29, LAMTOR2, MRPL52, WWC1, CWC25, POLR2H, SKIL, BMP7, C22orf42, AURKA, RBKS, TAF4, TCTN3, LBP, STXBP4, GPR143, BLOC1S1, DDRGK1, NCBP2, SCAMP3, PAQR7, GPRC5C,
PROK2, ATP6V0E1, SNAP47, LOC100287015, RBPMS, KRT24, RASGEF1A, CDR2L, MGST3, SLC7A9, SUFU, MIDEAS, AKAP7, TNFRSF10C, KCNQ2, SNAPIN, ARMCX2, RPS6KL1, B9D2, CFAP221, SOX17, MECOM, MYLIP, CAV3, EPHA7,
BCO1, SLC22A2, PKMYT1, NDUFA3, ANAPC11, GPR20, ECHDC3, IGHV3-73, SNORA71B, FLYWCH1, OSGIN2, DISP1, SLC49A4, VAX2, ANKRD40, COL26A1, SMTNL2, CCDC8, GEMIN8, CABP5, FAM151A, GHSR, FAM181A-AS1, SAP30BP, B4GALNT1,
AP5S1, PGBD5, HAUS8, CATSPERD, LIPC, LOC401324, MYLK4, DYNLL2, PLEKHG4B, HNF1B, RSPH14, SNF8, LOC100505609, COX15, BCL9, LORICRIN, PNLIP, KCNJ16, NIT2, RTEL1, LINC02877, LOC100505851, NID2, SCN7A, KRT27,
SLC7A2, PDGFRL, CYP2B6, CDC42EP4, TGM7, NPM1, CARMIL1, COQ6, KRTAP1-3, GARIN5B, RAF1, ATP6V1G3, UQCRQ, MAP3K19, COMMD4, PCDH11Y, CUL2, FKBPL, GPR17, MPC2, APOM, HMX1, GABRG3, BCL7C, LMAN2,
OR51B6, RAI2, NDUFA7, ABCF3, LOC151121, TLN2, SLC38A4, UTP14C, CHL1, TAAR2, PSMB6, SLC2A4RG, CIMAP3, CP, ARF5, LOC100507033, EPB41L4A, SLC3A1, NHS, PSMC5, NUAK2, RAPH1, VPS37D, COX5B, INTS3,
ANXA4, LOC100506071, EIF4E3, ECE2, PRDM7, WDFY3-AS2, ANKRD52, FOXC1, METTL9, IFT43, EN2, MRPS16, UBQLN3, B9D1, SLC25A1, MRPS23, ANK1, CASC2, PSMC4, LINC00310, PTPRJ, SEC14L4, MSS51, EDEM2, ERLN,
SLIRP, NPPC, SPTBN1, CC2D2B, GCNT2, SLC22A5, FGF4, UCMA, SNAP91, CRYGA, BTBD3, UXS1, TAS2R7, AQP4-AS1, PGLS, PREX2, IL21, FER1L6-AS1, CYB561D2, EEF2K, ANKRD33B, DMTN

Low expression (184):
MATCAP1, ZNF843, DCUN1D2, SPATA9, TIPARP, TFF3, INS, AMY2B, MTLN, ULK3, TAS2R14, LRRC41, LRRTM2, NIPAL3, CMAS, TRPM7, ZNF302, LDB2, SEMG1, IL12A, EPX, LOC100129917, IL11RA, DTWD1, GAGE1,
PLP2, MXI1, HESX1, CSTF2T, ARID1A, CLK1, NIM1K, ZNF232, SLC22A11, RPS23, GUCA2A, LINC00342, CCNL2, NNT, GPR22, GSDMB, FAM219B, FKBP11, AMOT, CD8A, ZBED5, COL16A1, SND1-IT1, ZNF692, HNRNPA2B1,
AGO3, APOC1P1, LRRC66, LOC100130428, LINC00545, REC8, RIOK3, MKRN1, VPS13A, PILRB, MT3, MALAT1, TM6SF2, RNASE1, CHD2, LINC00323, LRCH3, ZNF767P, TEP1, HLA-A, LOC100131564, FANCF, EXTL2, MYCBP2, ZSCAN12,
HDAC10, IST1, ERVW-1, CEP152, LOXL4, LINC00294, RUFY3, DERA, SETD7, ZNF436-AS1, PRKAB2, CDCA7L, COLQ, RAD17, PLA2G2D, SPCS3, SNORA25, CROCCP3, COL8A2, ZNF479, IL18BP, RBM4, DNAJB14, POLR1HASP, LRCH1,
DMTF1, LINS1, USP35, GNAT2, TMEM161B, CLTC-IT1, NMB, TOGARAM1, ATP6V1C2, CCNT2, DPP7, TRIM4, PP12719, PGAP1, MGP, SLC20A1, RBM26, ZNF333, ANKLE2, LINC00526, EBLN2, FLJ38717, ANGPTL6, DCLRE1C, NKTR,
CREB1, SRGAP3-AS2, TBXT, RSKR, CCDC91, CHD6, PPP1R21, GARIN1B, ARHGEF7, MORC3, OSM, CYP4Z1, FANCL, LYSMD2, SLC12A6, OXCT1, PDP2, OTUD4, EAF2, ATRX, NDUFV3, CCDC150, GPR75, TAF1C, SEPTIN7P2,
ASAP1-IT1, ZNF23, GAL3ST3, PLK3, ANKRD12, CLC, TECTA, PPFIA1, APRG1, MYCT1, CDKL3, CRNN, MCL1, MEDAG, INSRR, TANK, ZNF800, CHD9, HOXA11, CENATAC, PIBF1, RLN1, WDR33, CCL2, ST20,
UBXN4, DAGLA, ZDHHC17, KIFC2, KCNAB2, NUDT16L2P, MYD88, RASA1, ARB2A
